# amino acid binding

Organism: Bos taurus
Source: Gene Ontology annotations
Aspect: molecular function
Evidence codes: IEA electronic annotation; ISS sequence or structural similarity

Binding to an amino acid, organic acids containing one or more amino substituents.

Genes annotated directly (2):
- TAT (tyrosine aminotransferase): enables, ISS
- CASR (calcium sensing receptor): enables, ISS; IEA

Genes annotated directly: enables, IEA (4):
ASS1, CAD, OTC, SLC1A3

Further genes annotated to more specific terms (17):
CASTOR1, GLRA1, GLRA3, GLRA4, GLRB, GPR143, GRIN1, GRIN2B, GRM7, LOC112443696, SESN2, SESN3, SLC7A6, SRR, TM4SF5, UBR1, YARS2

Identifier: GO:0016597
Parent terms: is a binding
Child terms with annotated genes: glycine binding (8); glutamate binding (2); arginine binding (3); L-leucine binding (3); serine binding (1); L-DOPA binding (1); L-tyrosine binding (2)
